# PAK2

Organism: Homo sapiens
Source: Harmonizome dataset KEA Substrates of Kinases
Set type: kinase
Association: substrate-kinase associations from low-throughput or high-throughput phosphoproteomics data
Measurement: association by data aggregation

p21 protein (Cdc42/Rac)-activated kinase 2. The p21 activated kinases (PAK) are critical effectors that link Rho GTPases to cytoskeleton reorganization and nuclear signaling. The PAK proteins are a family of serine/threonine kinases that serve as targets for the small GTP binding proteins, CDC42 and RAC1, and have been implicated in a wide range of biological activities. The protein encoded by this gene is activated by proteolytic cleavage during caspase-mediated apoptosis, and may play a role in regulating the apoptotic events in the dying cell. [provided by RefSeq, Jul 2008] (NCBI Entrez Gene Database, 5062)

Genes (37):
LIMK1 SORBS3 PACSIN3 SH3RF1 SRC SORBS2 MYL9 SH3GL2 SNX33 SNX9 LCK HCK SORBS1 GRB2 MAPK6 MKNK1 FYN PAK2 YES1 MYC VIM NPHP1 MYLK SH3RF3 RPS6
LYN CALD1 NF2 SYN1 ARHGEF6 SH3PXD2A JUN EIF4G1 ARHGAP10 PRL RAF1 ABL1

Link: http://www.ncbi.nlm.nih.gov/gene/5062
